# cellular response to UV-A

Organism: Homo sapiens
Source: Harmonizome dataset GO Biological Process Annotations 2023
Set type: biological process
Association: gene-biological process associations from curated gene annotations
Measurement: association by literature curation

Any process that results in a change in state or activity of a cell (in terms of movement, secretion, enzyme production, gene expression, etc.) as a result of a UV-A radiation stimulus. UV-A radiation (UV-A light) spans the wavelengths 400 to 500 nm. (Gene Ontology, GO_0071492)

Genes (11):
GDF1, MME, MMP1, MMP2, MMP3, MMP9, OPN1SW, OPN3, OPN5, PPID, TIMP1

Link: http://amigo.geneontology.org/amigo/term/GO_0071492
